# FZR1

Organism: Homo sapiens
Source: miEAA, NPInter precursor

microRNAs (2):
- hsa-mir-6807
- hsa-mir-32
